Organism: Rattus norvegicus
Source: Gene Ontology annotations
Aspect: biological process
Evidence codes: ISO sequence orthology

Genes annotated directly (1):
- Xpo5 (exportin 5): involved in, ISO

GO term: pre-miRNA export from nucleus
Transport of pre-microRNAs (pre-miRNAs) from the nucleus to the cytoplasm. Pre-miRNAs are a ~60-70 nucleotide stem loop intermediate in miRNA production, produced by the nuclear cleavage of a primary miRNA (pri-mRNA) transcript. Pre-miRNAs are transported from the nucleus to the cytoplasm where further cleavage occurs to produce a mature miRNA product.
Identifier: GO:0035281
Synonyms: pre-microRNA export from cell nucleus; pre-microRNA export out of nucleus; pre-microRNA transport from nucleus to cytoplasm; pre-microRNA-nucleus export
Parent terms: is a RNA export from nucleus; part of miRNA-mediated post-transcriptional gene silencing
